Breast_van'tVeer02_2460genes_Ergenes
Homo sapiens, GeneSigDB

2460 probesets.  Genes that co-regulate with the ER- alpha gene (/ESR1)/.       

Tissue: Breast
Study organism: Human
Platform: Agilent Array (custom)
Source paper: PMID 11823860, SuppTable31

Genes (1993):
CD52, DSC2, C5orf15, MRPL37, PLEKHA6, LAMP2, SLC26A11, RCN1, CD44, GOLT1B, USB1, C1orf198, GFRA1, IFT25, RPL39L, CDK1, KLK7, CP, SEPTIN3, CLPX, FDX1, CLUHP3, USP13, SLC27A2, ATF3,
TXN, QSOX1, RILPL2, SCPEP1, C1S, GSTP1, ZG16B, BAG3, ARGLU1, NUP205, DNAJC15, NMB, CNGA1, GMPS, IL20, AIF1L, ENY2, NF2, MACIR, PIMREG, FAM169A, PADI2, PIM1, AKR7A3, RAB29,
CCR5, SLC39A11, HID1, LDHA, HECA, SLC9A5, PDCD1LG2, SAMD4A, CPNE2, EPSTI1, SNRPA1, P2RY10, RETSAT, RINT1, PRNP, LZTFL1, SSBP2, AMY2B, CCNG2, ASTN2, PNPT1, GOLM1, FDXR, EPHB2, FBXO32,
NELL2, HYOU1, LURAP1L, GBP5, MALL, MAPK9, PPP2R3B, TBCCD1, CTSS, SDC1, PURA, ZNF516, UNC5B, CTSF, CFAP184, BMERB1, RBKS, IRS1, RIOK1, NMU, HACD1, ROGDI, FBXL2, UBE2V1, NCK1,
WDR5, MYO5C, RTN1, CAPG, CLCN4, PRKX, ZMIZ1, BOP1, JPT1, STAT4, PLEKHG4B, LCLAT1, CASP1, PLK2, NEK2, GDF15, GPSM2, TSPAN2, LYZ, MYOF, SLC43A3, RNASEH1, LY6K, ZHX3, GALNT7,
RAMP1, NUDT21, CCL13, DR1, DHCR7, MID1IP1, LAMP5, ACY1, SPDEF, CHRD, DNMT3A, CDC25B, PRR15, LY75, LMO4, CD47, FASN, A1BG, TCTN1, IL6, RETREG1, ADTRP, FCRL5, LRRC42, GALNT3,
AFF1, MYB, AL109749.1, TNFAIP3, RARRES1, SH2B1, ICA1, GAPDHS, CD86, EID1, NBR1, REPS2, CA9, RARA, NHSL3, TK1, TMEM9B, SLC45A1, LRIG1, MPZL1, GLI3, CLDN4, ZNF777, CT83, S100A4,
RPLP1, TTYH1, CLDN10, ABCD3, ADGRG6, NEIL1, ACAA2, PTX3, DHRS7, KLHL6, BCL11A, GZMA, APH1B, TMEM51, FUT8, SMOC1, CROT, STXBP4, PNO1, SOX11, SMC4, RORC, SLC7A7, PGBD5, GCLM,
DDX11, PDIK1L, SLC16A5, CAP2, LILRB5, MCM4, CPEB2, MREG, CKAP4, CD3G, CRYAB, CCNO, EFS, IRX5, YWHAQ, NCKAP1L, BTG3, NUP155, VSIG4, IFT43, SOSTDC1, CXCL11, PDS5B, CD68, INPP4B,
NECTIN1, LYN, IGHM, NGEF, KIF13B, FBXO45, EPHA2, RPS14, CLGN, DOCK2, ANXA8L1, SPINDOC, IL6ST, LGALS9, SLC16A1, ATP6V0A2, AC007182.1, KDELR3, SPEG, PHGDH, UBE2E3, FASLG, BCAT1, TMEM45A, GLUL,
TRAK2, NDC1, C1R, VEGFA, LPXN, NMI, B3GNT7, CCND1, CHAF1A, RAB32, KARS1, ENO1, PHACTR2, MMP12, QSOX2, HLA-B, RPS12, H2AC7, SHROOM3, MMP1, TMEM205, PIERCE1, CHAD, TIMP3, GPNMB,
SIGIRR, ALDH6A1, ZNF689, BACH2, THBS4, GPRC5C, CXCL9, CD180, ECI1, IGF2, SPOCK2, LCP1, TNRC18, PCSK6, TASOR2, TPRKB, RFTN1, NOB1, MKNK2, SWI5, XRN1, MYO6, MAP7D3, IFI16, CYP1B1,
CXCL8, NADK2, HOMEZ, ZNF395, TRIM29, ASPM, SCGB1D2, PTGER3, GNPTG, ACAT2, RPN1, LEO1, ARB2A, RP11-622K12.1, IKZF1, NMT2, CD2, ANXA9, PRR15L, RNF182, FAM219A, ABCA3, UCK2, WDR90, ITGBL1,
SHCBP1, SLC35F2, CRELD1, CALHM6, MBTPS1, CTDSP1, CELSR2, SYK, KLHL35, SCUBE3, KHDRBS3, SEMA3G, AQP11, AVL9, BCL11B, GSDMC, TRIM16, TPCN1, SKA3, PKP1, PCMTD2, AZGP1, MARCO, RRP7A, CLN3,
QSER1, BCL2A1, CCDC77, RABEP2, ELAVL1, LYPD6B, HSFX1, MX2, AC093323.3, GLRB, DDHD2, CMPK1, TEX10, TBC1D14, BTRC, PLAT, ERBIN, HTRA1, KYNU, KPNA2, CIB2, TANK, CDK2AP1, AC008073.5, PITPNA,
OPTN, TMEM158, CAMLG, ATP5MC3, ABCC4, CMPK2, IGLL1, CPA4, PREPL, TLE4, HSD17B4, ITPK1, MTPAP, MYRIP, AC073346.2, POU2AF1, BORCS8-MEF2B, CLEC4A, KATNA1, FTL, PTPRC, ARNT2, ASB9, CFAP20, IGSF6,
NRAS, LCP2, ACADSB, ATOSA, MT2A, TMEM80, FAM13B, BTG2, EOLA2, IRX3, CENPA, SUCLG2, HTT, PISD, CDC25A, ANKRD50, PLSCR1, GON7, UBE2S, CST4, USP1, HAGH, GDI1, RASSF2, IL2RB,
SF3B5, PRRC2B, PELI1, COL9A3, RPP38, ZBTB16, PRKD3, DYSF, CREB3L2, ANXA2R, S100A8, YBX1, ZNF219, CACNA1D, PLS3, PRLR, TMEM204, SGO1, DIP2C, PLEKHG2, HEATR1, OXCT1, ABAT, CANT1, ENAH,
CENPF, SKAP1, CHIC2, PARVB, STAP1, CA12, TBC1D1, COX7A2, RAI2, PSMB4, CCNJ, NFKBIE, PHPT1, MCAM, MTCL1, PALMD, GPR161, B3GNT5, AHNAK, GSTZ1, GPRC5B, KRT6B, SOX9, TCEA3, PTTG1IP,
LAMP3, KRT5, RYK, PDE8B, GGH, CD83, ECI2, ZNF711, NUMBL, RERG, QPCT, TES, KIF5C, GCH1, MAGOHB, DAPK1, HCLS1, PHYHD1, RIOK3, EMC2, CTSV, CDK17, PTDSS1, RRP1B, DHRS12,
IL27RA, KCTD3, DDR1, TFF1, TCEAL6, NDRG1, GYPC, BAIAP2L2, GRPR, MICAL2, DUSP2, SRPRB, KLF6, NAT1, CASZ1, CCL2, CYBA, SYNCRIP, IVNS1ABP, LAP3, UQCRH, DCUN1D5, ZNF267, KIF2C, CCL18,
ST8SIA1, LEMD1, DET1, ZNF552, SLC30A1, ZPR1, LRTOMT, CHAF1B, TMPO, FLI1, PRKAR1A, SLC30A7, SERP2, BLCAP, CHI3L2, MTF2, UBA2, SLC39A14, SH3BP1, EDN1, PRR11, EVA1B, PPP1R26, BMPR1B, GRP,
XBP1, MNMIP1, CIRBP, PPA1, MRC1, HSPA14, FUT3, SYNE4, CLDN12, OTULIN, TICRR, HCK, TMEM101, VEZF1, CDH3, SLC40A1, ARHGEF16, GTPBP4, PTGDS, DGAT2, INTS7, TPGS2, HHEX, GOLGA1, IMPDH2,
ARMCX2, ADA, ODC1, SUV39H2, IGKC, PNRC2, IER3, PEX12, SLC4A7, PSMD2, PABIR2, HTATIP2, FAR2, TMEM50B, YBX3, PLD1, EXT1, CNKSR1, LTV1, EBF4, CXADR, TMSB15A, IMPACT, LRP8, SERPINB5,
FANCA, RSAD1, MMP7, GARS1, FNIP1, EXO1, PWWP3B, MID1, ACBD4, DRAM1, TTYH3, IL1B, PTPN1, RGS2, TYROBP, CCL5, RGS10, FGF18, KLF5, FRS2, FRMD3, MYLIP, ZNF319, BTF3, HSPA2,
ZCCHC3, ZKSCAN1, RMND5B, PDE6B, NOVA1, POLR2L, RIMS3, EVI2B, MINDY1, SCARA3, CISH, RAB17, PDK3, LRP10, TTK, TSPAN13, KCNK5, KLK6, FCGR2A, GLUD1, KMT5B, ADORA2B, KLK5, AURKB, SLC43A1,
NAMPT, C18ORF21, NCDN, SOD2, THSD4, MRPS27, AFF3, CBR1, COQ5, PLAAT3, CD5, SLC39A8, TGFB3, FAT1, GPR183, ATP11B, CD19, LRRC49, CYYR1, MEAK7, FXYD5, SOD3, RBMS1, NTN4, VAV3,
BBC3, RASIP1, LARGE2, SOX13, PIGG, RIPK2, TMEM40, DNM1L, PLTP, SLC1A3, CEBPZ, UCHL5, RPS4X, ANLN, ITM2C, GLIPR2, TRIM59, MMP9, ICAM1, DHRS4, RELB, GATA3, DCAF10, KRT18, TIGD2,
UBD, KIAA0232, KLHDC2, PEX11G, POU2F2, NPC1, QDPR, DEFB1, AP1AR, MCUB, DCAF13, PALM, SLC1A1, DEK, AIG1, ORC6, KCNJ3, PLEKHF1, CRIM1, PPARGC1A, TNFRSF21, SYNGR1, PALM2AKAP2, ATL3, LGR6,
DELE1, TRIT1, FBXO38, SLC27A1, LRP2, FABP5, CIPC, SLC6A14, MAP3K5, CDH19, PLEK, PRPF18, ZWINT, RRP1, CEBPG, CMC2, ERLIN2, PPP2R5A, WFDC2, CSF2RB, WDR74, CORO1C, FOXM1, CRABP1, APOBEC3B,
PPP2R1B, FBXO3, SLC31A1, PTP4A2, DENND3, RNASE4, TP53INP1, RUNX3, FBL, RUNDC1, MIPEP, BAG1, UBASH3B, FERMT3, EML4, PLAC8, SLC5A6, PFKP, C12orf76, RSU1, CXXC4, CXCR3, LXN, MSN, MFGE8,
IRAK1, CITED1, CAPN6, PDZK1IP1, GPD1L, TMC4, C3orf18, TIA1, CLIC6, JAML, FOXN2, LRIG3, IL7R, AP1M2, GSTA3, SLC44A1, SH3KBP1, JKAMP, TGFA, PLAAT4, ADCY1, PLGRKT, ELOVL2, GZMB, CDT1,
HSPB8, NSF, MDP1, NBPF14, GLS, BNIP3, ZBED4, C1QB, TPI1, DMD, GRAMD2A, COMP, IL10RA, MATN3, LETMD1, PLAAT1, SIRPG, TMEM63C, NDUFA7, ARAP2, FCGR3B, TNS2, C3, NAV1, SAR1A,
CENPN, NT5C, BIRC3, BIN2, GMNN, HMGB3, SMIM29, HSPB1, ERGIC1, FAM234B, EEF1A2, H1-1, ASPN, DNALI1, SOX12, FAM120C, MAP3K14, PSMB9, TNF, CYB5R1, HOXC6, TCEAL4, TFF3, ATP8B1, TPRG1,
SHC4, TMEM140, SPOP, SRXN1, LANCL1, PHF19, CDK6, ACOT4, SRP14, CXCL10, H2AZ2, ZNF91, PNMA1, TMCC2, RRAGD, LRATD2, STC2, DAPP1, HIKESHI, PNRC1, LRP12, BHLHE40, LTB, NEK9, RAB11A,
COG1, RGL1, PSMA4, ALYREF, CTSC, BAIAP3, VASH2, SSH3, GDF5, FADS1, FRMD6, SFXN5, FMNL2, INTS13, DEF8, UGP2, PRKCI, COX6C, TCF7L1, CKAP2, VRK2, NDUFA9, MAGED2, MAGOH, TULP3,
FLNB, BDP1, USP18, ZCCHC24, ASS1, ARRDC2, SYBU, LIMK2, SSR1, GSTM3, IL32, NRIP1, LEPR, CCNA2, CMSS1, CXCL1, GATA6, KCTD6, HEBP2, FBXO5, ETV7, ZNF532, EPHX2, GEMIN4, GBP2,
RNASE1, WFS1, MAN2B2, PLEKHF2, FDCSP, DEAF1, RNF138, MAPRE2, BLTP2, PEX19, CYB5A, FBLIM1, DNMT3B, CDC20, TMEM181, EXOC2, KRT8, UNC13B, BACE2, WARS1, IL13RA1, RFLNA, TAP1, RAB11FIP1, MCM6,
ZDHHC17, IFI44, RRAS2, NPY1R, DENND1A, CST9L, MRAS, PCDH8, BORCS5, ZNF671, ATPAF2, SFN, WDR43, ESR1, BATF2, CCT4, HAPLN3, PIGH, GOLM2, SEC13, MED13L, TRIM22, CYTH4, SEC14L2, GLIPR1,
CPVL, PLCG2, TRAPPC6A, CCN1, CXXC5, MCM5, ETNK2, CSRP2, DRC4, PNP, GNG4, CENPM, PDXK, ZMIZ2, ST14, MT1E, RACGAP1, CHST15, CAV2, FYB1, GIT2, KIF3B, ECT2, SHISA2, CRIP2,
ORM1, SALL2, DBNDD2, TYMP, TNFRSF1B, SRGN, DHRS2, TOPBP1, RNF145, PLA2G4A, CRIPAK, LRRC8D, CPM, PRDX4, CHML, SNN, MTURN, RBM47, TAGAP, KCTD9, RGMA, DEPDC1, ISOC1, SAMSN1, NUSAP1,
KLK10, ABCA2, HLA-DMB, SERPINA5, S100A11, SPEF1, HRK, UBE3A, HMGA1, DCPS, BLM, SOX8, ZBTB21, SYTL4, NOS3, ACSL4, MPZL3, ACTG2, CD163, ISG20, TUBB4A, SULF2, THEMIS2, CHMP2A, AP2B1,
GPT2, TRIP6, PPT1, ARFGAP3, RP11-379F12.7, STEAP3, ABLIM3, MRPL11, MCM7, PGM3, AMY1A, LY6E, RHEB, SEM1, IP6K2, HDAC11, KRT86, TGFBI, GREB1, MAD2L1, RNF43, PDCD10, CEP55, AR, MCCC2,
IGHG3, H4C2, RSRC1, MAP9, KDM4B, SLC2A3, SOX10, BRD8, CLDN1, CELSR1, ITGB2, EPRS1, GFOD1, POLA2, COL4A5, MTMR2, NFE2L3, UGT8, LSR, IPCEF1, PHLDB3, CDC45, IGDCC3, LAMB2, RAB5IF,
ZFHX3, CNN3, ATL2, USP10, CD53, DSTYK, DEGS1, PSMG1, EDN2, EIF5A, FCHO1, SCAMP1, PDIA6, TOR2A, CDCA2, ARL4C, AARS1, SINHCAF, KIAA0040, MSX2, TTC13, SFXN2, VPS13B, EGLN2, KCNJ15,
AGPAT4, BLOC1S4, OAS2, JADE2, SAMHD1, RHBDL2, SRD5A1, H2BC21, SEC61A1, CCDC74B, CYP2B6, PCDHB10, TPRXL, EGR2, LPCAT4, GPR162, CCL4, CRELD2, SREBF2, CHI3L1, HK3, PDCD5, FOXC1, MAPK6, THUMPD1,
SNX3, MYEF2, PTCHD1, GMDS, CENPU, APBB3, SWSAP1, TCF7, MOAP1, HLA-F, RIPK4, CXCR6, CD3D, NARF, EPOP, KLRD1, POLB, CNNM4, PIEZO2, DEPTOR, TBC1D9, PITPNM1, ECM1, TRIM23, TXNDC16,
PHOSPHO2, NCAPD2, NCOA7, CTAG1B, TESMIN, NEK4, ETS1, TCN2, LYAR, NABP1, HCAR3, TNFSF13B, PRRG1, AC008074.1, LILRB4, NMNAT3, ESRRA, ZFP62, PIK3AP1, CDKN2C, TUBB6, SMIM5, CCT6A, LIN7A, MSANTD3,
SUN2, ARHGAP21, FNBP1, PREX1, FAM174B, SLAMF7, HHAT, AADAT, SREBF1, ADM, LAMA5, TCIM, INSR, FUOM, NFIB, ZC3H15, TUBA3D, IFNAR2, GALK1, FIGN, PAN3, ADAMTS7, RTCA, CDCP1, PINK1,
PGM1, ACTL6A, PMVK, STIL, CCDC186, KDSR, TYMS, RAB4B, SARAF, TCEAL1, AGFG1, GATAD1, CYBRD1, FAN1, SPOPL, PLEKHB1, RPRM, FOLR1, DNAJB11, RLF, TLR2, TMSB10, CSTB, CDC34, NUDT2,
FZD9, ELAPOR1, EVL, LDHB, ATF4, RCAN1, PSAT1, FRZB, LRRC73, SOAT1, GLA, ALG6, ZFP57, SLC67A1, H2BC5, SFRP1, SLC25A29, CRLF3, TMBIM6, KRT14, PLAUR, TOX3, PVALB, ADGRB2, STMN1,
IFRD1, CEP170, UBE2E2, SLC7A2, H1-4, FARP2, ME1, CEP57, SSRP1, PDSS1, KLHDC9, LONRF2, LSM7, FIRRM, BTD, MARCKS, TCL1B, FLNA, KRT17, TFDP1, NUP160, CSPG4, PAK1IP1, RHOBTB2, FUT4,
TRPV4, RPS6KA4, CSTA, HNRNPDL, FBP1, ATP11C, ITGB5, TIMP2, KRT7, NSUN4, ELMOD2, MIS18A, IGFBP2, GALNT6, AC004917.1, HSD17B12, GPI, CYP39A1, MEIS3, AGR3, TRAF5, LPIN1, COQ7, STAC, IRF5,
PSPH, RFC4, PTPN13, ARL3, PDE4B, KIF9, C1orf21, HJURP, VCAM1, TJP3, EZH2, ARID5B, FOXQ1, REEP6, PRAME, MAP3K1, TTLL4, IL1R2, PWP2, PRTFDC1, CNIH4, CLIC4, KCNK1, CCNDBP1, CTPS1,
PRIM2, ADAMDEC1, AMD1, NDRG2, SCRG1, ORAI1, CHD7, EML2, ZBTB40, HLA-DQB1, CTSL, RPS6KB1, TP53BP2, FAM89A, EGFL6, MEMO1, BUB1, DUSP9, FAH, ASNS, S100A9, CLMB, PSMB2, PFKL, IDH2,
DNAJC12, TOM1L1, RBM24, RRBP1, TRPS1, CCR1, DOK1, FANCL, H2AC6, NOP2, ERBB4, FAM111B, ATP2C1, CXCR4, INPP5D, SIAH2, CDK19, FAM107A, CD46, EPHA4, PCOLCE2, RAB11FIP3, EFCAB11, IDO1, LASP1,
UQCRQ, STXBP1, TM4SF1, CDCA3, H2AC15, CD48, SLC9A9, NDUFAF6, HACD2, ECHDC1, CCSAP, ABCC5, CENPW, PRC1, SRPK1, SELL, SCUBE2, PTGER4, FOXA1, DSC3, CRYBG1, WDR62, SLC16A3, IL4I1, ENPP5,
KIAA1549L, COASY, MELK, SLC15A3, MTHFD2, CD74, CRACDL, CMYA5, SPC25, GPRIN2, SLC25A37, ACOT7, BIRC5, TAPT1, DSG2, DKK1, RASGEF1A, CIMAP3, SELE, S100A1, SEC63, FAM20A, CARD19, CAMK2N1, TMEM25,
SEC16A, PTK7, ACTR3B, TTC7A, GOLPH3L, TOGARAM1, TNFAIP2, CD300A, AC005522.1, TBX3, MTHFD1L, CDS1, IGBP1, DNAJA4, SDSL, GPHN, KRT23, SERBP1, DEPDC1B, PDCD4, ANXA1, KIF16B, UCHL3, DSG3, CYB5R2,
HEXIM1, TBPL1, DLGAP5, TOB1, HMGCL, WTAP, HNRNPA1, BEND3, NSA2, CORO1A, SPARCL1, VGLL1, DHCR24, ZNF627, JRKL, NASP, AC093799.1, CHCHD5, KIF11, RSAD2, UBE2C, MSH2, RGL3, PGM2, SORL1,
CACFD1, HAAO, KIF3A, KIF12, RNF114, PANK3, FTH1, TLE1, ABRACL, DIAPH3, EED, NDC80, H1-5, CSNK1G3, IL23A, NOTCH1, TSPAN15, SLC2A6, DNM3, IFI30, SIT1, TKFC, MCCC1, AIF1, ATP1B3,
SLC2A5, HDGF, PBX1, IGKV3D-15, FSCN1, DDX39A, PLPP6, SMYD2, TRIP13, MTA3, PGR, TENT5A, FOXG1, CHST2, PLA2G2A, NRBF2, LAMC2, SERPINA3, ABCC8, NUF2, NUTF2, NUP93, TFCP2L1, CCNI, CD69,
CCNB2, GPR180, LILRB3, PPM1J, FAHD1, CREBL2, SCNM1, DOCK7, RNF141, SLC11A1, RBM38, TOLLIP, VPREB3, TNNT1, S100A6, PLIN2, CCT5, GLRX2, PLA2G10, ELOVL5, SURF1, KRT16, CSNK1A1, PCM1, ITSN2,
ROPN1, NEO1, UCHL1, LRPAP1, BIRC2, PER2, PCDH1, ELP2, KCNN4, LIPG, SDCBP, OCIAD2, RIT1, PTBP2, MMP24, MPI, FAM171A1, AGO2, CFB, E2F2, ANO1, WDR91, KLK8, CLCN3, BCAS4,
STARD10, HEBP1, CD24P4, SERF2, TRAK1, PTPRT, PSME4, TSLIG3A, PGK1, ILF2, PAPSS1, GIMAP4, NUDT16L1, EVA1C, GATAD2A, TRAF1, NEDD4L, DUSP4, KIAA1143, IFNGR1, CRAT, GPM6B, HAUS7, KIFC1, C21orf91,
CRLF1, LMNA, CROCC, HAUS8, SLX4, AFF4, GJA1, AGTR1, MEI1, AMY2A, EPB41L5, RASA1, RDH10, CDCA8, CWC15, DIAPH2, SCCPDH, TCP1, FADS2, NCF2, ART3, RDX, CCL19, MIDEAS, HEATR6,
ETV5, OGFRL1, ATAD3A, RHBDF2, RAB31, TPX2, SYT13, LYPD6, DESI2, EMP2, LRRC17, CD163L1, C4A, CSNK2B, COXFA4L2, LRBA, ALDH1A3, AKR1B1, PTPRCAP, CHD6, RRM2B, LIMK1, COX4I1, EEIG2, ITGB4,
CCL3, KIF21B, AQR, CBX4, TGM1, TMEM123, S100A10, STK10, INPP5J, LTBR, LRRC46, YWHAH, CD247, EMC10, ANKS6, HYCC1, SMCO4, PKMYT1, SDC4, PRKAA2, UFD1, SLA, SFT2D2, GALNT14, S100A2,
TSPAN1, AC091390.3, STARD13, RAB27B, LAD1, SMOC2, ARHGAP32, TLCD3A, MASTL, ELMOD3, EDEM3, CCDC106, SLC35C1, MRPL24, CDC73, DLG3, CDCA7, DNAJA2, PTTG1, CCNB1, E2F1, IGFBP4, CCR2, TCF20, CCR7,
CBR3, TRIM45, RAB6B, GCNT1, C4B, SHC2, YES1, FGFBP1, KIF1B, PLEKHG1, COLGALT1, ZMYND8, LIPE, CBFB, SEMA4D, SLC7A1, SLC4A1, NHERF1, TMEM164, FCGR1A, TBC1D7, DKC1, PFDN2, SACS, CTBP2,
IL15RA, PATZ1, THNSL2, MUC1, GDI2, MORF4L2, NCAPH, MPP7, SEL1L3, CACNG1, USP35, CCDC82, AKR7A2, NAT14, UGDH, CASD1, CKS1B, PLA2G7, PITRM1, PROM1, TMC5, SPCS3, PIM2, BIN1, FABP7,
CREBBP, APBB1IP, SORD, LOXL4, SLC30A5, GRAMD2B, FBXO16, UBXN10, CERS6, MICALL1, HSPA1A, STAT1, H2AZ1, PTTG2, SYNJ2BP, CALB2, EHBP1, DDIT3, QPRT, IQCJ-SCHIP1, GADD45G, SLC35E2B, SEC61G, BTBD9, SLC16A6,
TRAF3IP3, EPHB3, NBEA, MRPL15, LDLRAD4, SGSM2, ARHGEF19, TAF4B, CYP27A1, CDKN2A, AKAP19, ERBB3, CYSTM1, DBN1, BPI, GPR160, NECTIN2, WDR6, FBN3, CX3CL1, IMPA2, RBM28, NPR3, ODF2L, CALHM2,
ROR1, KIF14, CYTH1, RNF103, CDC123, RTN4R, LY6D, BYSL, RCSD1, KIF3C, ARPC1B, EEIG1, BLVRA, SUSD3, DACH1, RAD54L, MRNIP, IGF1R, SERPINA6, SGK3, TPBG, MAGI1, CDH1, PRSS23, WNT5A,
PDZK1, TMEM94, TRIM2, TRABD2A, DRAP1, GMFG, DHPS, AQP9, ATAD2, COPG1, AGAP2, FMNL1, LILRB2, SLC2A1, CALML5, SPIB, KRT6A, CCNC, AURKA, TMEM131L, SNX1, ABCG1, SLC39A6, PEX13, ZFTRAF1,
GAPDH, FNDC3B, REXO2, PIGT, GABRP, BBOX1, ADAM8, P2RY6, FOXD1, AC024270.1, PDHA1, ZNF385B, CALU, TMBIM4, NPDC1, TUBB3, C1QA, APPL2, DDX21, ENSA, FGL2, KIF20A, ALCAM, TLX3, CERT1,
HLA-A, HINT2, RNF150, POLR2F, AGR2, INHBC, HENMT1, ETV6, EIF2B3, TEAD4, SNRPG, SH2D2A, NHSL1, PRKAR2B, ADIRF, CHORDC1, CCDC93, BNIP2, HOXB2, CYRIB, RHCG, HIF1A, BCAS1, RND3, LTBP1,
UGCG, CD14, GNA15, FUS, GIMAP5, USP22, KDM2B, MRPS30, MTRF1L, B3GALNT2, PSMB10, NEBL, BOD1, BCL2, DPH3, ITPR1, SLPI, GBP1, CTR9, GRTP1, EEF2, CASP4, HDAC2, MPDZ, ANXA3,
TDO2, PPP1CB, CRTAP, VIM, CARHSP1, OVOL2, SH3BGRL, SDHAF3, KRT81, PTS, RRM2, BNIPL, STK39, TRPM5, CPEB4, ADAM19, SELENOP, MAST4, TUSC2, REEP5, DERA, SELENBP1, ASAH1, CMAS, RASGRP2,
LRRC8C, FAM219B, AGTPBP1, ZIC1, MYO10, INAVA, MYBL2, PIR, NTN3, PARD6B, HLA-DRB4, CYBB, AIM2, LIMD2, RGL2, GNPTAB, LAPTM5, GNB4
